# synaptic vesicle uncoating

Organism: Gallus gallus
Source: Gene Ontology annotations
Aspect: biological process
Evidence codes: IBA biological aspect of ancestor; IEA electronic annotation

The removal of the protein coat on a synaptic vesicle following the pinching step at the end of budding from the presynaptic membrane.

Genes annotated directly (1):
- DNAJC6 (DnaJ heat shock protein family (Hsp40) member C6): involved in, IBA; IEA

Identifier: GO:0016191
Synonyms: synaptic vesicle coat depolymerization; synaptic vesicle coat protein depolymerization
Parent terms: is a clathrin coat disassembly; part of synaptic vesicle endocytosis
